negative regulation of mast cell degranulation (GO:0043305)
Rattus norvegicus, miEAA, GO Annotations indirect mature

microRNAs (5):
- rno-miR-494-3p
- rno-miR-29b-1-5p
- rno-let-7d-5p
- rno-let-7a-5p
- rno-let-7e-5p
